Organism: Arabidopsis thaliana
Source: Gene Ontology annotations
Aspect: biological process
Evidence codes: IEP expression pattern; IMP mutant phenotype

Genes annotated directly (2):
- GGT4 (gamma-glutamyl transpeptidase 4): acts upstream of or within, IEP PMID:17316176
- GT72B1 (UDP-Glycosyltransferase superfamily protein): acts upstream of or within, IMP PMID:15860014

Further genes annotated to more specific terms (3):
- KAT5 (peroxisomal 3-keto-acyl-CoA thiolase 2)
- PKT3 (peroxisomal 3-ketoacyl-CoA thiolase 3)
- PKT4 (peroxisomal 3-ketoacyl-CoA thiolase 4)

GO term: xenobiotic metabolic process
The chemical reactions and pathways involving a xenobiotic compound, a compound foreign to the organism exposed to it. It may be synthesized by another organism (like ampicilin) or it can be a synthetic chemical.
Identifier: GO:0006805
Synonyms: xenobiotic metabolism
Parent terms: is a metabolic process; part of cellular response to xenobiotic stimulus
Child terms with annotated genes: xenobiotic catabolic process (4)
